Organism: Homo sapiens
Source: Harmonizome dataset DepMap CRISPR Gene Dependency
Set type: cell line
Association: gene-cell line associations by sensitivity of cell line to gene knockdown
Measurement: relative cell proliferation

Genes (345):
PFKFB3, AGER, CSTB, SAMD9, PTPN2, ROCK2, RASA2, BCL2A1, EGFL8, KRT24, FZD2, PRRT1, KRT27, NOTCH4, NKIRAS2, SVIL, SNX11, HEXIM2, PCDH11X, IKZF1, ETS2, STAT3, KRT35, G6PC1, PACSIN2,
RUNDC3B, KRTAP9-8, SBNO2, GCLC, NXPH3, CTSL, STH, CDK10, PPOX, C1QL1, LIPT2, COX16, KLHL10, C2CD5, BBC3, GPSM3, LCE3D, FOSL2, STAG1, ATAD3B, CWF19L1, KCTD5, CNTD1, GIP, TTC14,
KCNQ2, UROS, SRI, MECR, SH3GL1, SCAF4, CCR7, ZWILCH, ZNF479, CTRL, ACBD4, IFITM10, OR2Y1, TP53TG5, H4C9, MTCH2, KRTAP10-11, TMUB2, H2BC7, RUNDC3A, HBD, SLC5A3, LIPT1, POTEF, ITSN2,
CNTNAP1, MTX2, KRTAP4-8, SLC25A19, SKIC2, YBEY, WNT9B, MRPL52, PTP4A2, RPL10L, PNPLA6, KRT36, FOXRED1, ETV4, PLEKHH3, G6PD, TNXB, OR11L1, DNAJC7, UGT2B7, CPXCR1, KRTAP1-4, LGALS9C, NKX2-2, RND2,
DNAJC22, EXOC3L2, RNASEH2B, KRT31, PSMF1, AQP12B, COQ3, DDX31, HTT, DCPS, CFAP69, FMNL1, DMAC1, CLEC18B, NPRL2, NDUFAF6, RBIS, COLEC11, FBXO42, DNAJC24, RBBP7, CCL24, FAM171A2, GCLM, SHF,
RHAG, ME2, PPEF1, KRT23, LYPD5, SLC25A46, CEP63, ATF6B, ZBED2, TRIT1, UCN2, CPOX, PITPNB, MRPL13, PSMC3IP, NDUFAF5, KRT19, OXSM, MRPS33, ATAD3A, RETREG3, H3C12, GTSE1, ZNF468, TFB1M,
RIN2, NME6, LRCH2, RNASEH2A, TAF11, LIN7A, ENTPD6, LANCL3, PPCS, TGFBRAP1, SLC20A1, ASPM, NDUFS7, DNAAF19, GFM2, CCL26, PABPC5, RBM5, CAVIN1, TOMM6, GTPBP8, MAGEB3, ZNF644, PBX2, ECSIT,
LUC7L, RNASEH2C, H3C11, MAF1, GLRX, PTAR1, LKAAEAR1, PRAMEF20, WDR4, NDUFAF7, PSMB8, RIF1, RTN4IP1, CCND3, DNAJC19, CARS2, MTG1, OR1F1, TIMM17A, AK2, NARS2, H2AC1, ITPK1, MYL4, ZNF43,
GNG8, CHD1, ACAD9, LMX1A, TBKBP1, JUNB, PSG6, CCDC51, ZFAND5, CBFB, NUBPL, PET117, NDUFV2, DCAF8L1, PCDHB4, AMBRA1, GCSH, DCAF8L2, PRR15L, PRSS53, ADAT2, ATP1B3, SPDYE4, PDSS2, SDHA,
PPT2, CCDC61, FIZ1, COA6, PNMA8B, IBA57, TRIR, PITRM1, NDUFB2, SERPINA5, CAMK2B, KRT25, PRAMEF11, PET100, IFT27, DARS2, EGLN2, NFU1, TRIM52, TEDC1, TADA1, PPP2R2A, PRSS57, CNOT11, DEPDC5,
OOEP, EXO1, MDFI, NMNAT1, SUPT20H, NDUFB5, COQ5, PAN3, ABI3, TIMM8A, KDSR, FBXO11, KCNMB1, YME1L1, TAF13, TNR, BHLHE23, LCE1B, TRMT61A, NDUFA10, IFITM2, CALN1, RTL8C, CLPB, POLE3,
DOLPP1, ITGA2B, RMI2, NDUFV1, TREML1, CEP57, MCAT, ZNHIT1, KCNN4, PRUNE1, EMC6, KCNK5, KLF11, UGP2, INTS13, CES2, RNH1, SFXN3, HEMK2, PDXK, PIH1D1, RNF5, HOXB5, ZNF804B, ABHD17A,
KCNH4, KNTC1, KAZALD1, NDUFA9, POLG, DLD, HLA-C, GZMM, NDN, CHTOP, GBP6, CCDC6, FTO, DHODH, GUCA2A, MTHFD1, SLC7A5, CST4, MRPL20, DPH1, VPS45, TAF5L, MTSS2, FAM120C, NDUFAF3,
PSG8, LCE3C, GET4, DPH2, LCMT1, ZNF284, PPP6R3, DPH6, GFAP, HOXB7, KIAA1671, TMSB10, CYB5B, CADM4, NEBL, SYDE2, PYY, ATIC, LIPG, RPIA

Gene set: SUDHL1
Link: https://depmap.org/portal/cell_line/ACH-000664
